# Y56A3A.28

Organism: Caenorhabditis elegans
Source: WormEnrichr library GO Biological Process 2018
Set type: genes annotated to a Gene Ontology biological process

Genes (98):
tbx-35, spr-1, sel-7, sam-10, phm-2, lin-40, cep-1, madf-4, mes-6, gtf-2H1, pes-1, ruvb-1, ham-3, rcor-1, met-1, lsy-12, sars-1, hmg-1.2, elt-2, daf-16, ruvb-2, egl-38, swsn-2.2, cfi-1, pha-2,
pha-4, madf-3, isw-1, egl-27, daf-7, cit-1.2, lin-14, gtf-2E1, lag-1, ldb-1, madf-2, egl-5, nars-1, elt-3, ceh-49, his-26, sig-7, yap-1, rgr-1, hmp-2, cdk-9, cbp-1, let-19, wdr-23, lsy-2,
crh-1, nfi-1, cic-1, mec-3, hars-1, madf-8, egl-13, ceh-44, saeg-1, daf-8, cyn-8, cky-1, elt-1, eif-3.F, ZK973.9, madf-5, epc-1, madf-9, sptf-1, drag-1, F36F2.1, sbp-1, sel-8, nhr-49, mes-2,
C37C3.2, sna-1, nhr-85, cit-1.1, lin-59, daf-6, spt-5, daf-19, drap-1, sptf-3, unc-86, daf-5, glp-1, zag-1, ham-1, cyn-9, ttx-1, wrm-1, let-418, ceh-48, daf-12, cdk-7, sea-1
